Gene set: TG(22:2(13Z,16Z)/20:4(8Z,11Z,14Z,17Z)/22:5(7Z,10Z,13Z,16Z,19Z))
Species: Homo sapiens
Database: Harmonizome dataset HMDB Metabolites of Enzymes
Link: http://www.hmdb.ca/metabolites/HMDB54598
Set type: metabolite
Association: protein-metabolite associations by manual literature curation
Measurement: association by literature curation

Genes (34):
- APOA1 (apolipoprotein A1)
- APOA4 (apolipoprotein A4)
- APOA5 (apolipoprotein A5)
- APOB (apolipoprotein B)
- APOC3 (apolipoprotein C3)
- APOE (apolipoprotein E)
- CD36 (CD36 molecule (CD36 blood group))
- CEL (carboxyl ester lipase)
- CES1 (carboxylesterase 1)
- CETP (cholesteryl ester transfer protein)
- CPT1A (carnitine palmitoyltransferase 1A)
- CPT1B (carnitine palmitoyltransferase 1B)
- CPT2 (carnitine palmitoyltransferase 2)
- DGAT1 (diacylglycerol O-acyltransferase 1)
- DGAT2 (diacylglycerol O-acyltransferase 2)
- LIPA (lipase A, lysosomal acid type)
- LIPC (lipase C, hepatic type)
- LIPE (lipase E, hormone sensitive type)
- LIPF (lipase F, gastric type)
- LIPG (lipase G, endothelial type)
- LPL (lipoprotein lipase)
- MGLL (monoglyceride lipase)
- MOGAT1 (monoacylglycerol O-acyltransferase 1)
- MOGAT2 (monoacylglycerol O-acyltransferase 2)
- MOGAT3 (monoacylglycerol O-acyltransferase 3)
- MTTP (microsomal triglyceride transfer protein)
- P4HB (prolyl 4-hydroxylase subunit beta)
- PLB1 (phospholipase B1)
- PNLIP (pancreatic lipase)
- PNLIPRP1 (pancreatic lipase related protein 1)
- PNLIPRP2 (pancreatic lipase related protein 2 (gene/pseudogene))
- PNPLA3 (patatin like domain 3, 1-acylglycerol-3-phosphate O-acyltransferase)
- PNPLA4 (patatin like domain 4, phospholipase and triacylglycerol lipase)
- SLC27A1 (solute carrier family 27 member 1)
